proteasome-associated autoinflammatory syndrome 1
Caenorhabditis elegans, Alliance of Genome Resources disease annotations

A proteasome-associated autoinflammatory syndrome that is characterized by early childhood onset of annular erythematous plaques on the face and extremities with subsequent development of partial lipodystrophy and laboratory evidence of immune dysregulation and that has material basis in homozygous or compound heterozygous mutation in the PSMB8 gene on chromosome 6p21. Digenic forms of PRAAS1 can be caused by heterozygous mutation in the PSMB8 gene and heterozygous mutation in either the PSMA3 gene on chromosome 14q23 or in the PSMB4 on chromosome 1q21.

Identifier: DOID:0050553
Synonyms: ALDD; autoinflammation, lipodystrophy, and dermatosis syndrome; CANDLE; chronic atypical neutrophilic dermatosis with lipodystrophy and elevated temperature syndrome; JMP syndrome; joint contractures, muscular atrophy, microcytic anemia, and panniculitis-induced lipodystrophy
Parent terms: is a autosomal recessive disease; is a proteasome-associated autoinflammatory syndrome; is a digenic disease
Evidence codes: IEA electronic annotation

Associated genes (1):
- pbs-5 (Proteasome subunit pbs-5): implicated via orthology, IEA based on PRE2 (Sce), PSMB8 (Hsa)
